fatty acid biosynthetic process
Caenorhabditis elegans, Gene Ontology annotations

The chemical reactions and pathways resulting in the formation of a fatty acid, any of the aliphatic monocarboxylic acids that can be liberated by hydrolysis from naturally occurring fats and oils. Fatty acids are predominantly straight-chain acids of 4 to 24 carbon atoms, which may be saturated or unsaturated; branched fatty acids and hydroxy fatty acids also occur, and very long chain acids of over 30 carbons are found in waxes.

Identifier: GO:0006633
Synonyms: fatty acid anabolism; fatty acid biosynthesis; fatty acid formation; fatty acid synthesis
Parent terms: is a fatty acid metabolic process; is a lipid biosynthetic process; is a monocarboxylic acid biosynthetic process
Child terms with annotated genes: unsaturated fatty acid biosynthetic process (9); lipoate biosynthetic process (1); fatty acid elongation (17); long-chain fatty acid biosynthetic process (4); very long-chain fatty acid biosynthetic process (12); medium-chain fatty acid biosynthetic process (2); methyl-branched fatty acid biosynthetic process (3)
Aspect: biological process
Evidence codes: IBA biological aspect of ancestor; IDA direct assay; IEA electronic annotation; IGI genetic interaction; IMP mutant phenotype

Genes annotated directly (7):
- dhs-25 ((3R)-3-hydroxyacyl-CoA dehydrogenase): involved in, IBA
- pod-2 (acetyl-CoA carboxylase;biotin carboxylase): involved in, IMP PMID:14527340; IEA; IBA
- acly-1 (putative ATP-citrate synthase): involved in, IBA
- fat-7 (Delta(9)-fatty-acid desaturase fat-7): involved in, IDA PMID:10872837; IMP PMID:33009389
- sur-7 (SUppressor of activated let-60 Ras): involved in, IGI with sbp-1 PMID:28710073
- acly-2 (ATP-citrate synthase): involved in, IBA; IEA
- sbp-1 (Processed sterol regulatory element binding protein sbp-1): involved in, IMP PMID:19936816; IMP PMID:35140229

Genes annotated directly: involved in, IEA (16):
elo-1 ndab-2 art-1 bckd-1A hpo-8 elo-3 R10E4.9 elo-2 elo-6 elo-4 elo-8 elo-5 elo-7 ndab-1 elo-9 let-767

Genes annotated directly: involved in, IEA; IBA (5):
F10G8.9 fasn-1 mlcd-1 pks-1 T28F3.5

Further genes annotated to more specific terms (15):
lipl-4, fat-2, fat-6, lias-1, stdh-4, stdh-1, fat-4, pges-2, fat-3, stdh-2, abhd-3.1, abhd-3.2, fat-5, stdh-3, fat-1
